Organism: Xenopus tropicalis
Source: Gene Ontology annotations
Aspect: molecular function
Evidence codes: IBA biological aspect of ancestor

Genes annotated directly (1):
- ibtk: enables, IBA

GO term: protein tyrosine kinase inhibitor activity
Stops, prevents or reduces the activity of a protein tyrosine kinase.
Identifier: GO:0030292
Parent terms: is a protein kinase inhibitor activity
